# Hyperferritinemia, hereditary, with congenital cataracts

Organism: Homo sapiens
Source: Enrichr library DisGeNET
Set type: genes associated with a disease
Resource: https://www.disgenet.org

Genes (9):
HAMP, HLCS, TBC1D2, WNT2, CP, ACO1, CYCS, IREB2, FTL
